WP678 Arachidonate Epoxygenase Epoxide Hydrolase
Homo sapiens, miEAA, miRWalk Pathways mature

microRNAs (11):
hsa-miR-513a-3p, hsa-miR-100-5p, hsa-miR-20a-5p, hsa-let-7b-5p, hsa-miR-133a-3p, hsa-miR-324-5p, hsa-miR-103a-3p, hsa-miR-92a-3p, hsa-miR-484, hsa-miR-26b-5p, hsa-miR-107
